GO term: hydrolase activity, hydrolyzing N-glycosyl compounds
Species: Homo sapiens
Database: Gene Ontology annotations
Description: Catalysis of the hydrolysis of any N-glycosyl bond.
Identifier: GO:0016799
Parent terms: is a hydrolase activity, acting on glycosyl bonds
Child terms with annotated genes: ADP-ribosylarginine-[protein] hydrolase activity (2); NAD+ nucleosidase activity (2); purine nucleosidase activity (1); DNA N-glycosylase activity (13); NADP+ nucleosidase activity (1); NAD+ nucleosidase activity, cyclic ADP-ribose generating (11); 5-hydroxymethyl-dUMP N-hydrolase activity (2); ADP-ribosylserine-[protein] hydrolase activity (1); ADP-ribosylglutamate-[protein] hydrolase activity (3)
Aspect: molecular function
Evidence codes: IEA electronic annotation

Genes annotated directly: enables, IEA (7):
DNPH1, MAN2A1, MAN2A2, NEIL1, NEIL2, NEIL3, UNG

Further genes annotated to more specific terms (29):
- CD38 (CD38 molecule)
- APEX1 (apurinic/apyrimidinic endodeoxyribonuclease 1)
- MBD4 (methyl-CpG binding domain 4, DNA glycosylase)
- SIRAL1 (SIR2 antiphage like 1)
- SARM1 (sterile alpha and TIR motif containing 1)
- OGG1 (8-oxoguanine DNA glycosylase)
- ADPRHL1 (ADP-ribosylhydrolase like 1)
- IL18R1 (interleukin 18 receptor 1)
- MACROD2 (mono-ADP ribosylhydrolase 2)
- OARD1 (O-acyl-ADP-ribose deacylase 1)
- IL33R (interleukin 33 receptor)
- IL1RAPL2 (interleukin 1 receptor accessory protein like 2)
- ADPRH (ADP-ribosylarginine hydrolase)
- MUTYH (mutY DNA glycosylase)
- IL18RAP (interleukin 18 receptor accessory protein)
- MACROD1 (mono-ADP ribosylhydrolase 1)
- TDG (thymine DNA glycosylase)
- NTHL1 (nth like DNA glycosylase 1)
- SMUG1 (single-strand-selective monofunctional uracil-DNA glycosylase 1)
- ADPRS (ADP-ribosylserine hydrolase)
- PCNA (proliferating cell nuclear antigen)
- IL36R (interleukin 36 receptor)
- MPG (N-methylpurine DNA glycosylase)
- QNG1 (Q-nucleotide N-glycosylase 1)
- IL1R1 (interleukin 1 receptor type 1)
- IL1RAPL1 (interleukin 1 receptor accessory protein like 1)
- DCTD (dCMP deaminase)
- BST1 (bone marrow stromal cell antigen 1)
- IL1RAP (interleukin 1 receptor accessory protein)
